Organism: Homo sapiens
Source: DisGeNET, curated associations
Class: Disease or Syndrome

Associated genes (4):
- ABCC6 (ATP binding cassette subfamily C member 6): score 1.00; CTD, GENOMICS_ENGLAND, ORPHANET, UNIPROT; 26 papers
- XYLT1 (xylosyltransferase 1): score 0.63; CTD, GENOMICS_ENGLAND, UNIPROT; 1 papers
- XYLT2 (xylosyltransferase 2): score 0.52; CTD, UNIPROT; 1 papers
- ENPP1 (ectonucleotide pyrophosphatase/phosphodiesterase 1): score 0.40; ORPHANET; 1 papers

Disease: Pseudoxanthoma Elasticum
UMLS: C0033847
